# triosephosphate isomerase deficiency

Organism: Drosophila melanogaster
Source: Alliance of Genome Resources disease annotations
Evidence codes: IEA electronic annotation

A glucose metabolism disorder that is characterized by chronic haemolytic anaemia, cardiomyopathy, susceptibility to infections and severe neurological dysfunction, and has material basis in the triosephosphate isomerase enzyme (TPI1) gene inherited as an autosomal recessive trait.

Associated genes (1):
- Tpi (Triose phosphate isomerase): implicated, CEA (Tpi<G75E>|TI{TI}Tpi<G74E-CFP>) PMID:27031109; CEA (Tpi<T74R>|TI{TI}Tpi<T73R-CFP>) PMID:27031109; CEA (TI{TI}Tpi<M80T>|Tpi<R188A>) PMID:31075491; 22 more | implicated via orthology, IEA based on TPI1 (Hsa), TPI1 (Sce), Tpi1 (Mmu)

Shown not to apply (1):
- Tpi : not implicated, CEA (Tpi<sgk-js10>|TI{TI}Tpi<hTPI.WT>) PMID:27031109; CEA (P{GD10138}unspecified) PMID:27031109

Identifier: DOID:0050884
Synonyms: TPID; triose phosphate-isomerase deficiency
Parent terms: is a congenital nonspherocytic hemolytic anemia; is a glucose metabolism disease
